# mushroom body gamma lobe slice 1

Organism: Drosophila melanogaster
Source: Alliance of Genome Resources curated wild-type expression

Proximal-most slice of the mushroom body gamma lobe.

Genes expressed here (4):
- Oamb (Octopamine receptor in mushroom bodies): (adult stage, in situ reporter) PMID:25728694; (adult stage, in situ reporter) PMID:28504254
- IP3K2 (Inositol 1,4,5-triphosphate kinase 2): (adult stage, in situ reporter) PMID:18395827; (adult stage, in situ reporter) PMID:26627257
- DAT (Dopamine transporter): (adult stage, in situ reporter) PMID:26627257
- ple (pale): (adult stage, in situ reporter) PMID:18395827

Identifier: FBbt:00100273
Synonyms: gamma lobe 1; gamma-1; gamma1; gamma1 compartment; mushroom body gamma lobe segment 1
Parent terms: is a mushroom body gamma lobe slice
